Cell type: Zona reticularis cell, Adrenal gland, Neuroblastoma
Species: Homo sapiens
Database: CellMarker 2.0
Papers: Single-nuclei transcriptomes from human adrenal gland reveal distinct cellular identities of low and high-risk neuroblastoma tumors. Nature communications 2021 (PMID 34493726)
Tissue: Adrenal gland
Condition: Neuroblastoma

Marker genes (1):
- STAR (steroidogenic acute regulatory protein): experiment (PMID 34493726)
